Organism: Homo sapiens
Source: Enrichr library Rummagene kinases
Set type: gene sets mined from supplementary tables of open-access papers
Resource: https://rummagene.com/

Genes (16):
NRCAM, CDK12, CYBA, POLG2, PRPSAP1, COG1, RABL2B, STXBP4, TCAP, SNAPC2, WSB1, FABP4, CD151, TLK2, RABL2A, CEP95

Set: PMC9164468-13073 2022 1056 MOESM1 ESM.xlsx-S8 ERBB2 alteration-Gene ID ERBB2
Study: PMC9164468
